Severe periodontitis
Homo sapiens, Enrichr library DisGeNET

Set type: genes associated with a disease
Resource: https://www.disgenet.org

Genes (15):
CAMP TNF IL1RN CD14 JMJD6 IL1B LGALS9 NPY CTSC FBN1 COL17A1 IL6 IL1A LAD1 RAG1
